GO term: methyl/ethyl malonyl-CoA decarboxylase activity
Species: Danio rerio
Database: Gene Ontology annotations
Description: Catalysis of the reaction: (S)-methylmalonyl-CoA + H+ = CO2 + propanoyl-CoA or (2S)-ethylmalonyl-CoA + H+ = butanoyl-CoA + CO2.
Identifier: GO:0004492
Parent terms: is a carboxy-lyase activity
Aspect: molecular function
Evidence codes: IEA electronic annotation; ISS sequence or structural similarity

Genes annotated directly (1):
- echdc1 (ethylmalonyl-CoA decarboxylase 1): enables, IEA; ISS
